# protein transport along microtubule to kinetochore

Organism: Candida dubliniensis CD36
Source: Gene Ontology annotations
Aspect: biological process
Evidence codes: IEA electronic annotation

Any process in which a protein is transported to the kinetochore along a microtubule.

Genes annotated directly (1):
- CD36_34770 (uncharacterized protein): acts upstream of or within, IEA

Identifier: GO:0140210
Parent terms: is a protein localization to kinetochore; is a establishment of protein localization to chromosome; is a protein transport along microtubule
